# regulation of B cell cytokine production

Organism: Homo sapiens
Source: Gene Ontology annotations
Aspect: biological process
Evidence codes: TAS traceable author statement

Any process that modulates the frequency, rate, or extent of B cell cytokine production.

Genes annotated directly (1):
- BTK (Bruton tyrosine kinase): involved in, TAS PMID:19290921

Identifier: GO:0002721
Synonyms: regulation of B lymphocyte cytokine production; regulation of B-cell cytokine production; regulation of B-lymphocyte cytokine production
Parent terms: is a regulation of B cell mediated immunity; is a regulation of cytokine production involved in immune response
Regulates: regulates B cell cytokine production
